# negative regulation of leukocyte chemotaxis

Organism: Sus scrofa
Source: Gene Ontology annotations
Aspect: biological process
Evidence codes: IEA electronic annotation

Any process that stops, prevents, or reduces the frequency, rate, or extent of leukocyte chemotaxis.

Genes annotated directly (1):
- SLIT2 (slit guidance ligand 2): involved in, IEA

Further genes annotated to more specific terms (12):
- TNFAIP6 (TNF alpha induced protein 6)
- DUSP1 (dual specificity phosphatase 1)
- C5 (complement C5)
- DPP4 (dipeptidyl peptidase 4)
- NBL1 (NBL1, DAN family BMP antagonist)
- CCL2 (chemokine (C-C motif) ligand 2)
- MIF (macrophage migration inhibitory factor)
- KLRK1 (killer cell lectin like receptor K1)
- PADI2 (peptidyl arginine deiminase 2)
- C5AR2 (complement C5a receptor 2)
- STAP1 (signal transducing adaptor family member 1)
- CCN3 (cellular communication network factor 3)

Identifier: GO:0002689
Synonyms: down regulation of leukocyte chemotaxis; down-regulation of leukocyte chemotaxis; downregulation of leukocyte chemotaxis; negative regulation of immune cell chemotaxis; negative regulation of leucocyte chemotaxis
Parent terms: is a negative regulation of leukocyte migration; is a regulation of leukocyte chemotaxis; is a negative regulation of chemotaxis
Regulates: negatively regulates leukocyte chemotaxis
Child terms with annotated genes: negative regulation of macrophage chemotaxis (3); negative regulation of granulocyte chemotaxis (4); negative regulation of monocyte chemotaxis (3); negative regulation of lymphocyte chemotaxis (3)
